PMC2646278__F5
Homo sapiens, Harmonizome dataset PFOCR Pathway Figure Associations 2023

Pathways of global genome nuclear excision repair (GG-NER) and transcription-coupled nuclear excision repair (TC-NER) (Pathway Figure Optical Character Recognition, )

Study: PMC2646278
Link: https://pfocr.wikipathways.org/figures/PMC2646278__F5.html
Set type: pathway

Genes (8):
CCNH, CDK7, CETN2, DDB1, DDB2, RBX1, XPA, XPC
